# positive regulation of timing of catagen

Organism: Gallus gallus
Source: Gene Ontology annotations
Aspect: biological process
Evidence codes: ISS sequence or structural similarity

Any process that activates or increases the frequency, rate or extent of timing of catagen, the regression phase of the hair cycle.

Genes annotated directly (1):
- TGFB2 (transforming growth factor beta 2): involved in, ISS

Identifier: GO:0051795
Parent terms: is a positive regulation of hair follicle maturation; is a regulation of timing of catagen
Regulates: positively regulates catagen
